Organism: Mus musculus
Source: Gene Ontology annotations
Aspect: biological process
Evidence codes: IMP mutant phenotype

Genes annotated directly (1):
- Trpv4 (transient receptor potential cation channel, subfamily V, member 4): acts upstream of or within, IMP PMID:12777254

Further genes annotated to more specific terms (22):
- Akr1b1 (aldo-keto reductase family 1 member B)
- Akt1 (Akt serine/threonine kinase 1)
- Fbp1 (fructose bisphosphatase 1)
- Fxyd2 (FXYD domain-containing ion transport regulator 2)
- Mir100 (microRNA 100)
- Mir137 (microRNA 137)
- Mir204 (microRNA 204)
- Mir29b-1 (microRNA 29b-1)
- Mir29b-2 (microRNA 29b-2)
- Mir29c (microRNA 29c)
- Mir30b (microRNA 30b)
- Mir434 (microRNA 434)
- Mir451a (microRNA 451a)
- Mir7b (microRNA 7b)
- Mir9-1 (microRNA 9-1)
- Mir9-2 (microRNA 9-2)
- Mir9-3 (microRNA 9-3)
- Mir99a (microRNA 99a)
- Pck1 (phosphoenolpyruvate carboxykinase 1, cytosolic)
- Slc12a1 (solute carrier family 12, member 1)
- Xrcc5 (X-ray repair complementing 5)
- Xrcc6 (X-ray repair cross complementing 6)

GO term: hyperosmotic salinity response
Any process that results in a change in state or activity of a cell or an organism (in terms of movement, secretion, enzyme production, gene expression, etc.) as a result of detection of, or exposure to, an increase in the concentration of salt (particularly but not exclusively sodium and chloride ions) in the environment.
Identifier: GO:0042538
Synonyms: response to hyperosmotic salt stress
Parent terms: is a hyperosmotic response; is a response to salt stress
Child terms with annotated genes: cellular hyperosmotic salinity response (22)
